# HP_OPPORTUNISTIC_BACTERIAL_INFECTION

Organism: Homo sapiens
Source: MSigDB 2026.2.Hs, Human Phenotype Ontology

Opportunistic bacterial infection. An infection that is caused by a bacterium that would generally not be able to cause an infection in a host with a normal immune system. Such bacteria take advantage of the opportunity, so to speak, that is provided by a weakened immune system. []

Members (37):
CLCA4, IGHG2, KCNN4, GCLC, HMOX1, STX1A, SLC26A9, ZNF341, PDCD1, ZNFX1, SLC11A1, NCF1, TNF, CYBA, NCF2, IRF4, CEACAM3, DCTN4, EDNRA, MPEG1, HFE, SERPINA1, GSTM3, AK2, IGKC,
SLC9A3, MIF, SLC6A14, TGFB1, NHEJ1, CYBB, IRF1, CEACAM6, CFTR, IKBKG, IL12RB1, TRAF3

Exact source: HP:0032260
